GO term: transcription factor TFIIK complex
Species: Caenorhabditis elegans
Database: Gene Ontology annotations
Description: A transcription factor complex that forms part of the holo TFIIH complex. In Saccharomyces/human, TFIIK contains Ccl1p/Cyclin H, Tfb3p/MAT1 and Kin28p/CDK7.
Identifier: GO:0070985
Synonyms: TFIIK complex
Parent terms: is a RNA polymerase II transcription regulator complex; part of transcription factor TFIIH holo complex
Aspect: cellular component
Evidence codes: IBA biological aspect of ancestor; IEA electronic annotation

Genes annotated directly (2):
- cyh-1 (Cyclin-H): part of, IBA
- cdk-7 (Cyclin-dependent kinase 7): part of, IEA; IBA
